Gene list: Mouse BM HPSC, dataset: d259be755299b75bf280b141bcfc9374
Species: Homo sapiens
Database: Enrichr library Enrichr Users Contributed Lists 2020
Set type: gene lists contributed by users
Resource: https://maayanlab.cloud/Enrichr

Genes (564):
ABCA12, ABCA4, ABCB11, ABCC3, ABHD17C, ACSS1, ADAM2, ADAM28, ADAMTSL1, ADAP1, ADAT2, ADCY10, ADGB, ADGRV1, ADNP, AEBP1, AGRN, AHR, AKAP1, AKT1, ALDH1L1, ALS2CL, AMIGO3, AMMECR1, AMOTL2,
ANKRD23, ANKRD28, ANO8, ANXA3, APC2, APCDD1, APLN, ARAP2, ARFGEF3, ARHGAP32, ARHGAP42, ARL2BP, ARMC3, ARPP21, ASPNAT, ASTN2, ASXL1, ATF6, ATP10B, ATP13A3, ATP1A3, ATP2A2, ATP4A, ATP8B4, ATRNL1,
ATXN2, AXIN1, B3GNT2, B3GNT7, BASP1, BCAT1, BCL2, BDH1, BEGAIN, BHLHA15, BLK, BLM, BLNK, BOK, BPIFC, BRCA1, BRIP1, C1GALT1, CACNA1E, CACNA2D4, CAD, CAMKV, CAMSAP2, CARD9, CARF,
CARM1, CASK, CASS4, CCDC122, CCM2L, CCNB1, CD33, CD6, CDC34, CDH23, CDK19, CDKN1A, CDS1, CDV3, CDYL, CEBPB, CENPB, CENPV, CEP170B, CEP72, CHGA, CHST15, CIRBP, CKAP4, CLEC11A,
CLEC1A, CLEC4E, CLIC5, CLSTN1, CNN3, CNTN1, COL19A1, COL4A5, COLQ, COX6A2, CP, CPNE5, CRACR2B, CRLS1, CRYZ, CSF1R, CSMD1, CSNK1G2, CTBS, CTNND2, CTR9, CTSG, CX3CR1, CYB561, CYP26B1,
DBN1, DCBLD1, DCLK1, DENND2C, DGKE, DHRS3, DHX40, DIP2A, DNAAF5, DNAH11, DNAH9, DNAJC17, DNAJC21, DNAJC27, DNTT, DOCK4, DPY19L1, DRC7, DSC2, DSCC1, DSG2, DTX4, DUSP5, DUSP7, DYNC1I1,
EBF1, EDNRA, EFHD1, EFNA4, EFNB2, EFR3B, EGF, EHBP1, ELANE, EME2, EML2, ENDOG, ENGASE, ENPP2, ERBB3, ERC2, ERN1, EVC, EXT1, F13A1, FABP5, FABP5P3, FADS2, FADS3, FAM117B,
FAM167A, FAM169A, FAM171A2, FAM174B, FANCA, FANCD2, FANCI, FAT3, FAT4, FAXC, FBRSL1, FBXO33, FBXO7, FGD5, FKBP11, FLRT3, FMN1, FMNL3, FOXK2, FREM1, FURIN, FZD4, FZD8, FZD9, GAB3,
GATM, GBP1, GBP2, GBP3, GCSAM, GDAP1, GFI1B, GFRA1, GIMAP7, GJB3, GLI3, GLMN, GNA12, GNAI1, GPR19, GPR25, GPRC5C, GPSM1, GRAP, GRAPL, GRIK1, GRIN3A, GRK6, GSTCD, GSTM2,
HAUS1, HBEGF, HDAC4, HDGF, HECA, HECW1, HEXIM2, HK2, HLCS, HMCN1, HNRNPA0, HNRNPD, HNRNPDL, HPSE, HRH2, HS6ST1, HTRA3, HYDIN, IL20RA, IL7R, INHA, INPPL1, INSRR, IRF8, ITGAL,
ITGAX, ITGB6, JAM2, JDP2, KAZN, KCNA2, KCNA3, KCNG1, KCNIP3, KCNK6, KDR, KIF13A, KLHL30, KLHL32, KMO, KNTC1, KREMEN1, LACC1, LAMA2, LAMA5, LARP1, LDLRAD4, LEMD3, LIPT2, LMLN,
LMNB1, LMO1, LMO7, LMTK1, LONRF2, LPAR1, LPAR4, LRFN4, LRP11, LRP1B, LRRC36, LRRC39, LRRC75A, LRRC8B, LRTOMT, LY86, M1AP, MAFF, MAGI3, MAML3, MAP2, MAP3K19, MAP3K5, MAPK11, MAPKAPK2,
MARS2, MAST2, MBD2, MET, METRN, MEX3C, MEX3D, MFAP2, MGAM, MGAT4A, MGST2, MIB1, MIEF2, MIS18BP1, MLKL, MOCOS, MOGS, MPDZ, MPO, MRPS10, MTDH, MXRA8, MYL10, MYL4, MYO1B,
MYO3B, MYO7A, N4BP3, NCOA1, NDNF, NEB, NEK2, NFIB, NINL, NLRC4, NLRP3, NPHP3, NR3C2, NR4A1, NRCAM, NRDE2, NRP1, NSG2, NSUN3, NT5DC2, ONECUT2, OPCML, OPRM1, OSBP, OTOGL,
P2RX7, P3H2, PACSIN1, PALM, PAPPA, PARD3, PARP16, PCDH15, PCDHGA5, PCDHGB4, PCSK5, PDCD1, PDE3B, PDE9A, PDGFB, PDK1, PDS5A, PDSS1, PDXP, PEX11G, PF4, PF4V1, PGAP1, PGR, PHF2,
PI4K2B, PIEZO2, PIF1, PIK3R6, PIWIL2, PKHD1, PLA2R1, PLCB1, PLCH1, PLD6, PLEKHM2, PLVAP, PLXNA2, POLR3H, PPFIA2, PPM1E, PPP1R14B, PPP1R16B, PPP1R3D, PPP2CB, PRDM7, PRDM9, PREX2, PRLR, PRSS16,
PSPC1, PTAFR, PTPRD, PTPRF, PTPRZ1, PUS7, PWWP2A, PWWP2B, PYCR1, QSOX2, RAD18, RAG2, RAPGEF1, RAPGEF5, RASAL1, RBM11, RCC2, RCOR1, RCOR2, RECK, REEP2, REM2, REPS1, RGS8, RHBDD1,
RHOBTB1, RIN1, RMI2, RNF157, RNF19B, ROBO2, ROBO3, RORB, RPA1, RPAP3, RPL3L, RTN4RL1, RYR1, RYR3, SAPCD2, SCLT1, SCN1A, SCN3A, SDC3, SDHAF1, SELL, SELP, SEMA4A, SEMA4C, SEMA4D,
SEMA6B, SIGLEC6, SIRT1, SKA1, SLC12A2, SLC16A12, SLC16A2, SLC1A2, SLC20A1, SLC20A2, SLC27A1, SLC2A10, SLC2A6, SLC33A2, SLC36A4, SLC45A4, SLC52A3, SLC7A5, SLC9A2, SLCO5A1, SLIT2, SLK, SMAD4, SOCS3, SORBS2,
SORCS2, SOS2, SOX12, SOX18, SPAG17, SPCS3, SPIRE1, SPP1, SPPL3, SPRED1, SPRY1, SRL, SSBP4, ST3GAL3, ST6GAL1, ST6GALNAC4, STAG3, STK39, SUMF1, SV2A, SVEP1, SYDE1, SYNPO2L, SYT3, SYTL2,
TAF4B, TAF5, TAP1, TCEANC, TEX15, TG, TGFB3, THBD, THBS1, TIMELESS, TIMP3, TIPARP, TLR6, TM4SF1, TMCO4, TMED9, TMEM119, TMEM229B, TMIE, TMTC1, TMTC4, TNFRSF13C, TNFSF11, TNFSF4, TNNI1,
TOMT, TRDMT1, TREM1, TRIM7, TRMT6, TRO, TRPC6, TRPM2, TRPM6, TSPAN2, TTC7B, TTN, TTPA, TTYH2, TUBB6, UNC5C, USP7, VCAN, VEGFA, VPS37C, WDR25, WDR62, WDR90, XKR5, XKRX,
YBX3, ZBP1, ZBTB33, ZBTB42, ZDHHC14, ZDHHC18, ZFP37, ZFP57, ZFP91, ZFP92, ZMIZ2, ZNRF3, ZXDA, ZXDB
